Curated Gene Ontology annotations of one organism
Evidence codes: ISS sequence or structural similarity

clathrin-dependent endocytosis of virus by host cell (biological process, GO:0075512)
- env (Envelope glycoprotein gp160): involved in, ISS

fusion of virus membrane with host plasma membrane (biological process, GO:0019064)
- env: involved in, ISS

viral protein processing (biological process, GO:0019082)
- env: involved in, ISS

virion attachment to host cell (biological process, GO:0019062)
- env: involved in, ISS

host cell plasma membrane (cellular component, GO:0020002)
- env: located in, ISS
- gag (Gag polyprotein): located in, ISS

virion membrane (cellular component, GO:0055036)
- gag: located in, ISS

Organism: HIV-1 O_MVP5180
